ITGAL (Homo sapiens): relations recorded in MSigDB transcription factor motif sets

ITGAL controls expression of ACVR1C; ADAMTS4; ADM; AKT3; ANXA4; ARAP3; ARHGEF15; ARID1A; ARID4A; ARL4D; ARL6IP6; ASIC2; ASXL1; BACE1; BAHD1; BAX; BCL11B; BCL6; BNC2; BOC; BRPF1; C11orf87; CACNA1G; CACNB1; CAMKV.
ITGAL controls expression of CASQ2; CAV1; CAVIN1; CCDC177; CCN2; CCNL1; CEBPB; CELF3; CEND1; CHP1; CIC; CIMIP4; CKB; CLIC5; CLTC; CLUH; CNKSR2; CNN2; CNTNAP5; COX7A2L; CPNE1; CREB3L2; CRMP1; CRNN; CXCR4.
ITGAL controls expression of CYB5D1; DCTN1; DDX17; DHH; DLGAP4; DLX1; DMPK; DPF2; DTD2; DUOX2; EFNA3; ELF4; ELP5; EMILIN1; EML3; EPHB2; EPO; ETV1; EXD1; FES; FIZ1; FKBP2; FLI1; FLT1; FXYD3.
ITGAL controls expression of GABARAP; GAD1; GBA2; GJA1; GNAO1; GPR3; GPR4; GSK3B; GSS; HARS2; HEBP1; HES1; HEXIM1; HIRA; HNRNPR; HOXC10; HOXC6; IFRD2; IGSF21; IL1F10; IMMT; INCA1; ISCA2; JAKMIP3; JPH4.
ITGAL controls expression of KCNAB1; KCNQ4; KIF1C; KLHDC7A; KLK13; KLK9; KTN1; LAG3; LCAT; LIN28A; LMOD3; LRP8; LZTS2; M6PR; MARCHF6; MAZ; MCRS1; MED13; MGAT4C; MNT; MOV10; MRPL40; MSX1; MYBPH; MYOG.
ITGAL controls expression of NAA38; NACA; NCDN; NDUFS2; NEURL1; NEUROG1; NFAT5; NFKBIA; NGF; NIPBL; NKX2-1; NKX2-3; NPAS3; NPC2; NPTXR; NR4A1; NR5A2; NRGN; NSG2; NXF1; NYX; OBSCN; OGA; OLFML2A; OSR1.
ITGAL controls expression of OTOP2; PAK1IP1; PALM; PAX7; PCBP2; PDLIM7; PDRG1; PDYN; PDZD9; PHF12; PHF23; PITPNA; PLA2G10; PLA2G4D; PLEC; PNOC; POLD4; POU4F1; PPM1J; PPP1R16A; PPY; PRDM10; PRRX1; PRSS36; PRSS50.
ITGAL controls expression of PSD; PYGO2; RAB1B; RAB31; RAB4B; RAB5C; RABGGTA; RASGRP2; RASL12; RBBP6; RBM12; RBPJ; RFX4; RHO; RHOG; ROM1; S100A5; S1PR1; SALL1; SCUBE3; SEMA6A; SESN3; SH3BP1; SIX4; SLC13A5.
ITGAL controls expression of SLC25A29; SLC26A9; SLC2A4; SLC7A10; SMAD3; SMARCD2; SOX5; SP7; SPEG; STOML2; SYVN1; TAL1; TAOK1; TAOK2; TBC1D22A; TBR1; TCF7; TMEM131L; TMEM190; TMEM256; TMEM259; TPCN1; TRIP10; TSSK4; TTC9C.
ITGAL controls expression of TUBA1A; TUBA4A; TUBA4B; UBL3; UPF2; UQCRC1; USH1G; VASP; VSX2; WNT4; XYLT1; YPEL4; ZBTB25; ZFP36; ZFPM1; ZMYND8; ZNF385A; ZNF513; ZNF524.
ITGAL has its expression controlled by ETS2; NR3C1; POU2F1; SPI1.